Phenotype: Cortical pulverulent cataract
Species: Homo sapiens
Database: Human Phenotype Ontology gene annotations
Description: A type of cataract characterized by punctate, dust-like opacities within the cortical region of the lens.
Identifier: HP:0007780
Synonyms: Cataracts, cortical pulverulent
Parent terms: is a Pulverulent cataract

Genes with this phenotype in their diseases (2):
- MAF (MAF bZIP transcription factor): cataract 21 multiple types (OMIM:610202, 7/10)
- LIM2 (lens intrinsic membrane protein 2): cataract 19 multiple types (OMIM:615277, 7/7)
